Gene set: hsa-miR-510
Species: Homo sapiens
Database: Harmonizome dataset TargetScan Predicted Nonconserved microRNA Targets
Description: microRNA 510. microRNAs (miRNAs) are short (20-24 nt) non-coding RNAs that are involved in post-transcriptional regulation of gene expression in multicellular organisms by affecting both the stability and translation of mRNAs. miRNAs are transcribed by RNA polymerase II as part of capped and polyadenylated primary transcripts (pri-miRNAs) that can be either protein-coding or non-coding. The primary transcript is cleaved by the Drosha ribonuclease III enzyme to produce an approximately 70-nt stem-loop precursor miRNA (pre-miRNA), which is further cleaved by the cytoplasmic Dicer ribonuclease to generate the mature miRNA and antisense miRNA star (miRNA*) products. The mature miRNA is incorporated into a RNA-induced silencing complex (RISC), which recognizes target mRNAs through imperfect base pairing with the miRNA and most commonly results in translational inhibition or destabilization of the target mRNA. The RefSeq represents the predicted microRNA stem-loop. [provided by RefSeq, Sep 2009] (NCBI Entrez Gene Database, 574515)
Link: http://www.targetscan.org/cgi-bin/targetscan/vert_70/targetscan.cgi?mirg=hsa-miR-510
Set type: microRNA
Association: target gene-microRNA associations predicted using nonconserved miRNA seed sequences
Measurement: association by computational motif search

Genes (512):
GPM6A, UGT2A1, PTGIS, VPS33A, GMNC, RBBP9, SH3RF2, ZNF552, SLC39A9, RBM3, CTH, UGT2A2, PAK1IP1, EXOSC1, ARMCX5, DOCK9, SF3B4, GPRC5A, PLN, KATNAL1, DBH, HCRTR2, OLFML3, NOL8, SLC35G3,
CDH18, SRRD, UTP15, PRLHR, DNM1L, EXOG, AGTPBP1, COL4A6, FANCD2, ASXL3, TREM1, PACC1, MDGA2, LRIT1, TMEM176A, CYB5D2, LY6K, RBM24, INPP5F, GSTCD, ZNF776, POT1, CFH, BIN3, RBMXL2,
ZNF530, ALDH1L2, RNF113B, ZKSCAN7, ST8SIA1, FAM168A, GPX5, SLC52A3, SART1, EIF4A2, MBD1, GRIA4, LAPTM4A, MFAP3, CLRN3, FBXO8, TMLHE, GATM, C17orf75, PCDHB7, ANKRD46, HTR3E, ZNF44, SMKR1, C7,
RBFOX1, ZNF709, C15orf40, CCDC51, PNMA2, SHC1, REPS2, PNMA1, TMEM14EP, STEAP4, TPR, CUL5, FCER2, FLNB, DDX52, NINL, COLQ, SELENOH, DDTL, C3orf52, ST6GALNAC4, N4BP2L2, ATRNL1, SERPINB1, PDCL,
ZNF726, MYO5C, CARNMT1, RBM48, CRCP, CYP8B1, TNFRSF9, GDF10, NAIP, MYD88, HPSE, MTFMT, MID1, ZNF69, TCIM, MYNN, CDCA7, VAV2, RALGPS1, SYS1, ERP29, SLC12A8, MCPH1, LRRC46, PCBD2,
ZNF461, SGPL1, DORIP1, NANOS2, DARS2, ZNF43, AGMAT, RPS20, LMOD3, HLA-DQB1, CNTNAP5, SLC30A4, SLC30A5, SPOP, CRISP2, SCD5, ICAM1, MELTF, UBE2A, CHRNG, BCAS1, TFDP3, ADAMTS6, PDE6B, ZCCHC4,
GPRASP1, TBL2, ARSD, RET, ZNF716, ZNF713, RPP30, ZNF527, RTCA, OPRM1, COX16, ZNF320, SYNJ2BP-COX16, LRRC25, IL6R, PIGW, ALDH1B1, ATP2C1, MED18, TUBB2B, NUFIP1, CCNP, MAGI2, ZNF490, UPK3BL1,
ZNF483, EIF2AK2, SH2D1A, PTGES3, EIF2AK3, ZNF587, TMPRSS11D, SCNM1, CBLN4, STEEP1, MMACHC, C1orf174, DNAJC14, CD2BP2, GCC1, POLE3, SERF1A, SERF1B, PDXP, RANGAP1, C1orf210, TNFAIP8L2-SCNM1, PAX3, POLR2J3, ANKS4B,
PDK4, PGGT1B, KCTD6, GPR37L1, EPHA10, OR7D2, PRPF38A, ALOX15, TBCCD1, HACD1, SNTN, MAP3K15, NLRP1, TADA3, COQ10A, NAA11, SHOX, FCAR, ELP5, RFT1, TAF11, CDCA7L, TAF8, WAPL, MLANA,
VPS53, PM20D2, FEZ1, ANAPC7, ARHGEF39, C16orf89, DPPA4, PPEF2, OAZ2, DOP1A, GABRA4, HYDIN, TOR1AIP1, NDUFAF8, FAN1, NINJ2, IL7R, SS18, MCF2L2, CXCL16, ZNF117, NBPF3, TAF7L, ADRA1D, URI1,
RAB39A, TSTD2, NEK9, RNMT, SPOPL, MAF, MPHOSPH8, FBXO41, SLC35E2A, HOXA11, NHLRC1, MOCS3, PLAGL1, CCNDBP1, RBM17, FAM204A, FRMD8, ANGPT1, PEA15, C14orf119, TCHP, RIMS3, CNN2, LSM11, SACK1H,
TRIM13, MON2, TPH2, MISO1, CCDC136, SUMF2, ZNF75D, SDK2, RBM8A, TLR4, VASH2, EFNB2, PLCD3, PDPN, ZXDC, CARM1, RAB21, SMNDC1, TMEM33, DGKD, TERF1, METTL6, ROR1, EXD1, PLEKHA8,
LRTOMT, MPIG6B, URM1, CEACAM8, ZC3HAV1L, GPRIN2, HOXD8, KSR1, NXPE3, NBPF11, ZDBF2, CRIM1, GPR132, NBPF14, KLKB1, TBXA2R, ZNF26, MTCP1, CCDC77, ADCY7, NOX1, PRR23B, CCL16, MUC21, TIMM50,
RAPGEF6, CCDC150, ARIH1, NBPF15, ADD2, ZC3H11A, PAQR5, KIAA1143, H2BW2, TMEM209, PSTPIP2, C5, SPRYD4, RNF185, LSM5, GDA, HSD17B13, SNRPD1, VSIG1, TRIP12, ATF7IP, NPTXR, ZNF107, TNFSF9, TPMT,
REST, OPHN1, POTEM, RBM15B, FREM2, SLC38A7, CFAP53, AHCYL2, SOCS2, CAPN5, POMGNT1, PDE1C, PRKRIP1, PIK3C3, TFPI, APOBEC3F, PNMA8A, ZNF619, ZNF324, IP6K2, MBTPS2, LTBR, ACTR10, SLC6A20, DCDC1,
KRT38, GTPBP3, NUDT19, ARGFX, POLR1C, ZNF737, SNAPC3, HUS1B, SELP, SYNPO2, DCLK1, EPS8, BORCS8, SLC17A4, ABHD17B, VPS13C, CSNK1A1, KRTAP6-3, RHOF, EGR2, CUX1, TMT1A, LOC100132146, PLOD3, ELP3,
RAD9B, IRAK2, PAGR1, SEMA6A, GCM2, IDE, NEDD9, POLR1G, STX12, ZNF732, DAND5, SLAMF6, TMEM267, CIDEC, BAGE, MAT2A, SATL1, FAM8A1, FARP1, TNKS2, SRSF11, PRKAA1, TMEM127, MORN4, ZNF850,
POMK, PLAC4, NEO1, AMMECR1, IL22RA2, SLC27A1, ZNF500, CYP11B1, CRTC1, C2orf81, RPRD2, IFIT1B, AIG1, MEDAG, NF2, SPMIP5, KRTAP5-11, SH3KBP1, LDB2, ANO3, CDRT4, ABCB5, CHKB, MAGI1, SNED1,
GLB1L2, MAPKAPK3, BCKDHB, MAGEF1, RIMBP3, LPAR2, RNF34, CLDN8, UBIAD1, LETM1, COMTD1, KIF18A, MDM4, DNAJB6, SRL, NUP43, RABL3, SEPTIN3, ITGAX, CLEC17A, MRPL34, IFT54, RIMBP3B, TVP23C-CDRT4, SLC46A2,
ZWINT, RIMBP3C, PPP2R5E, PLAAT5, STRA6, GNE, ANKRD16, SLC60A2, PNMA8B, KLHL12, OSGIN2, GTF2H5, KHDC1L, AP3D1, ZDHHC14, DMRT1, IFIT5, ALDH3B2, ZNF536, CYP1A2, MPV17L, FNIP1, MAP6, TACR1, LY75,
AP4E1, CCL11, COMT, POLR2J2, CALHM5, ANKMY2, TVP23A, SAMD9, CSTF1, CBR1, PVR, SIGMAR1
